Disease: familial primary hypomagnesemia
Species: Homo sapiens
Database: GenCC gene-disease validity submissions
Identifier: MONDO:0018100

Genes (1):
- TRPM7 (transient receptor potential cation channel subfamily M member 7): strong (autosomal dominant, PanelApp Australia) PMID:29874177 PMID:31423533
